Gene set: tetrachloroethene degradation
Species: Homo sapiens
Database: Harmonizome dataset KEGG Pathways
Set type: pathway
Association: protein-pathway associations from curated pathways
Measurement: association by literature curation

Genes (7):
EPHX2, RDH14, HSD3B7, RDH11, RDH12, AKR1B10, RDH13
